Disease: mitochondrial DNA depletion syndrome 7 (hepatocerebral type)
Species: Homo sapiens
Database: GenCC gene-disease validity submissions
Identifier: MONDO:0010060

Genes (1):
- TWNK (twinkle mtDNA helicase): strong (autosomal recessive, Labcorp Genetics (formerly Invitae)) PMID:16135556 PMID:17722119; supportive (autosomal recessive, Orphanet) PMID:20301746; strong (autosomal recessive, PanelApp Australia) PMID:18593709 PMID:32234020
